Organism: Homo sapiens
Source: Enrichr library Jensen TISSUES
Set type: genes or proteins expressed in a tissue or cell type
Resource: http://tissues.jensenlab.org/

Genes (10):
- NUB1 (negative regulator of ubiquitin like proteins 1)
- RUVBL2 (RuvB like AAA ATPase 2)
- CCNG1 (cyclin G1)
- MOV10 (Mov10 RNA helicase)
- NDRG3 (NDRG family member 3)
- HSA-MIR-18B-5P
- HSA-MIR-122-5P
- NLRP10 (NLR family pyrin domain containing 10)
- SMOC1 (SPARC related modular calcium binding 1)
- OTUB1 (OTU deubiquitinase, ubiquitin aldehyde binding 1)

Set: Hep-G2/2.15_cell
